positive regulation of antimicrobial humoral response
Canis lupus familiaris, Gene Ontology annotations

Any process that activates or increases the frequency, rate, or extent of an antimicrobial humoral response.

Identifier: GO:0002760
Synonyms: up regulation of antimicrobial humoral response; up-regulation of antimicrobial humoral response; upregulation of antimicrobial humoral response
Parent terms: is a regulation of antimicrobial humoral response; is a positive regulation of response to biotic stimulus; is a positive regulation of humoral immune response; is a positive regulation of defense response; is a positive regulation of response to external stimulus
Regulates: positively regulates antimicrobial humoral response
Child terms with annotated genes: positive regulation of antimicrobial peptide production (2)
Aspect: biological process
Evidence codes: IBA biological aspect of ancestor; IEA electronic annotation

Genes annotated directly (1):
- ACOD1 (aconitate decarboxylase 1): involved in, IBA; IEA

Further genes annotated to more specific terms (2):
- KLK7 (kallikrein related peptidase 7)
- IL17F (interleukin 17F)
